Organism: Drosophila melanogaster
Source: FlyEnrichr library GO Biological Process GeneRIF Predicted zscore
Set type: genes predicted for the term from their co-expression with genes already linked to it

Genes (113):
18w, ab, Act5C, AdamTS-A, Ance, ara, ato, B-H1, B-H2, beta-Spec, bou, bowl, Cad96Ca, Cad99C, ci, Cirl, crb, dac, Dad, dally, Dlish, Dll, dlp, dpp, drl,
ds, Dys, ec, EcR, ed, Egfr, elB, emc, en, Eph, esn, ewg, eya, eyg, Fas3, fj, fng, ft, fw, fz2, Gfat1, gl, Gli, GNBP3, gogo,
grh, gukh, hbs, heph, hh, Hsp27, ihog, Inx2, Inx3, kkv, klar, knk, lbl, Lrt, magu, mew, mirr, modSP, mth, N, Ncc69, noc, Nrg, Nrx-IV, numb,
ogre, Pcf11, pk, PKD, Pkn, PlexB, Psi, Ptp10D, qsm, rn, rols, rst, salm, salr, sano, sas, sdk, Sema2b, Ser, shf, shg, sick, sinu, so, stan,
TfAP-2, ths, tkv, tnc, Toll-7, Tollo, trn, tsl, uif, vari, wg, wnd, Wnt5

Gene list: chorion-containing eggshell pattern formation (GO:0030381)
